mRNA 3'-end processing by stem-loop binding and cleavage
Homo sapiens, Gene Ontology annotations

Any mRNA 3'-end processing that involves the binding to and cleavage of a stem-loop structure. For example, histone mRNAs contain a highly conserved stem-loop sequence at the 3' end of the mRNA with a 6 base pairs (bp) stem and a 4-nt loop. The mRNA is cleaved between these two elements, after the fourth or fifth nucleotide, which is typically an adenosine.

Identifier: GO:0006398
Parent terms: is a histone mRNA metabolic process; is a mRNA 3'-end processing
Aspect: biological process
Evidence codes: IBA biological aspect of ancestor; IDA direct assay; IEA electronic annotation; IMP mutant phenotype; ISS sequence or structural similarity

Genes annotated directly (8):
- CPSF2 (cleavage and polyadenylation specific factor 2): involved in, IDA PMID:18688255; IEA; IBA
- CPSF3 (cleavage and polyadenylation specific factor 3): involved in, IDA PMID:18688255; IBA; IEA
- FIP1L1 (factor interacting with PAPOLA and CPSF1): involved in, IBA
- H2AC2P (H2A clustered histone 2, pseudogene): involved in, IEA
- LSM10 (LSM10, U7 small nuclear RNA associated): involved in, IBA
- LSM11 (LSM11, U7 small nuclear RNA associated): involved in, IMP PMID:33230297; IBA; IEA
- SLBP (stem-loop histone mRNA binding protein): involved in, ISS; IBA; IEA
- ZNF473 (zinc finger protein 473): involved in, IDA PMID:16714279

Complexes and other annotated entities (35):
- HSALNT0182008: involved in, IEA
- PREDICTED lncRNA (TCONS_00246269): involved in, IEA
- long non-coding RNA NONHSAT223444.1: involved in, IEA
- HSALNT0063445: involved in, IEA
- HSALNT0063446: involved in, IEA
- HSALNT0073425: involved in, IEA
- HSALNT0023379: involved in, IEA
- HSALNT0315876: involved in, IEA
- non-protein coding lnc-HIST4H4-5:1: involved in, IEA
- non-protein coding lnc-BRWD3-2:2: involved in, IEA
- HSALNT0315875: involved in, IEA
- HSALNT0102819: involved in, IEA
- non-protein coding lnc-COG5-2:7: involved in, IEA
- novel transcript: involved in, IEA
- HSALNT0185998: involved in, IEA
- non-protein coding lnc-BRWD3-2:1: involved in, IEA
- HSALNT0102824: involved in, IEA
- HSALNT0315877: involved in, IEA
- HSALNT0014789: involved in, IEA
- HSALNT0315878: involved in, IEA
- HSALNT0200586: involved in, IEA
- HSALNT0063013: involved in, IEA
- HSALNT0315881: involved in, IEA
- HSALNT0013712: involved in, IEA
- HSALNT0063450: involved in, IEA
- long non-coding RNA NONHSAT006199.2: involved in, IEA
- HSALNT0102827: involved in, IEA
- HSALNT0102820: involved in, IEA
- HSALNT0318055: involved in, IEA
- HSALNT0063014: involved in, IEA
- HSALNT0013709: involved in, IEA
- HSALNT0318054: involved in, IEA
- HSALNT0342543: involved in, IEA
- HSALNT0063449: involved in, IEA
- HSALNT0014790: involved in, IEA
